SKIV2L
Homo sapiens, Harmonizome dataset Pathway Commons Protein-Protein Interactions

superkiller viralicidic activity 2-like (S. cerevisiae). DEAD box proteins, characterized by the conserved motif Asp-Glu-Ala-Asp (DEAD), are putative RNA helicases. They are implicated in a number of cellular processes involving alteration of RNA secondary structure such as translation initiation, nuclear and mitochondrial splicing, and ribosome and spliceosome assembly. Based on their distribution patterns, some members of this family are believed to be involved in embryogenesis, spermatogenesis, and cellular growth and division. This gene encodes a DEAD box protein, which is a human homologue of yeast SKI2 and may be involved in antiviral activity by blocking translation of poly(A) deficient mRNAs. This gene is located in the class III region of the major histocompatibility complex. [provided by RefSeq, Jul 2008] (NCBI Entrez Gene Database, 6499)

Link: http://www.ncbi.nlm.nih.gov/gene/6499
Set type: interacting protein
Association: protein-protein associations from low-throughput or high-throughput protein-protein interaction data
Measurement: association by data aggregation

Genes (31):
- CTR9 (CTR9 component of Paf1/RNA polymerase II complex)
- CDK9 (cyclin dependent kinase 9)
- SNRPB (small nuclear ribonucleoprotein polypeptides B and B1)
- CDC73 (cell division cycle 73)
- WDR1 (WD repeat domain 1)
- SKIC8 (SKI8 subunit of superkiller complex)
- CDKL5 (cyclin dependent kinase like 5)
- MYC (MYC proto-oncogene, bHLH transcription factor)
- PMPCA (peptidase, mitochondrial processing subunit alpha)
- GALNT13 (polypeptide N-acetylgalactosaminyltransferase 13)
- TAF1 (TATA-box binding protein associated factor 1)
- UBC (ubiquitin C)
- FBXW4 (F-box and WD repeat domain containing 4)
- UBD (ubiquitin like modifier D)
- MACF1 (microtubule actin crosslinking factor 1)
- EXOSC10 (exosome component 10)
- PAF1 (PAF1 component of Paf1/RNA polymerase II complex)
- CDK11A (cyclin dependent kinase 11A)
- MAGI1 (membrane associated guanylate kinase, WW and PDZ domain containing 1)
- XRN1 (5'-3' exoribonuclease 1)
- SIRT7 (sirtuin 7)
- EXOSC4 (exosome component 4)
- NDOR1 (NADPH dependent diflavin oxidoreductase 1)
- S100A8 (S100 calcium binding protein A8)
- TSSK2 (testis specific serine kinase 2)
- MTHFD1L (methylenetetrahydrofolate dehydrogenase (NADP+ dependent) 1 like)
- S100A9 (S100 calcium binding protein A9)
- LGR4 (leucine rich repeat containing G protein-coupled receptor 4)
- ITSN1 (intersectin 1)
- LEO1 (LEO1 component of Paf1/RNA polymerase II complex)
- SKIC3 (SKI3 subunit of superkiller complex)
